tyrosine catabolic process (GO:0006572)
Homo sapiens, miEAA, GO Annotations indirect mature

microRNAs (24):
hsa-miR-1-3p, hsa-miR-1292-3p, hsa-miR-216b-3p, hsa-miR-24-3p, hsa-miR-34a-5p, hsa-miR-3689d, hsa-miR-375-3p, hsa-miR-376c-3p, hsa-miR-377-5p, hsa-miR-4537, hsa-miR-455-3p, hsa-miR-603, hsa-miR-6086, hsa-miR-6134, hsa-miR-6499-3p, hsa-miR-6516-5p, hsa-miR-665, hsa-miR-6840-3p, hsa-miR-6851-5p, hsa-miR-6880-5p, hsa-miR-7847-3p, hsa-miR-8064, hsa-miR-8485, hsa-miR-93-5p
